# 1,3,5-Tris(4-hydroxyphenyl)-4-propyl-1H-pyrazole

Organism: Homo sapiens
Source: DSigDB
Evidence: ChEMBL activity

Targets (7):
- CYP1A2 (cytochrome P450 family 1 subfamily A member 2): AC50 19952.6 nM
- CYP2C19 (cytochrome P450 family 2 subfamily C member 19): Potency 10000.0 nM
- CYP2C9 (cytochrome P450 family 2 subfamily C member 9): Potency 3162.3 nM
- CYP2D6 (cytochrome P450 family 2 subfamily D member 6 (gene/pseudogene)): Potency 39810.7 nM
- CYP3A4 (cytochrome P450 family 3 subfamily A member 4): Potency 2511.9 nM; AC50 2511.89 nM
- HIF1A (hypoxia inducible factor 1 subunit alpha): Potency 3162.3 nM
- HSD17B10 (hydroxysteroid 17-beta dehydrogenase 10): Potency 10000.0 nM; Potency 3162.3 nM; Potency 15848.9 nM
